Transcription factor: NCOA2 (nuclear receptor coactivator 2)
Organism: Homo sapiens
Source: TFLink, small- and large-scale evidence (part 2 of 2)

Targets, continued:
MRPS7, MRRF, MRS2, MRTO4, MS4A10, MS4A2, MSANTD2, MSANTD4, MSMB, MSRB2, MSTO1, MT2A, MTA3, MTARC1, MTARC2, MTCH1, MTCH2, MTCL1, MTCL2, MTDH, MTERF1, MTERF2, MTERF3, MTERF4, MTFP1,
MTFR1, MTG2, MTHFD1, MTHFD1L, MTIF2, MTMR4, MTMR9, MTNAP1, MTPN, MTR, MTRF1, MTRF1L, MTRFR, MTRNR2L1, MTSS2, MUC5B, MUTYH, MX1, MYADM, MYBPC1, MYD88, MYH2, MYH9, MYL12A, MYL12B,
MYLK, MYNN, MYO18A, MYO1H, MYO5A, MYO6, MYOD1, MYOF, MYORG, MYOT, MYZAP, N4BP2, N4BP2L2, NAA10, NAA15, NAA30, NAA50, NAB2, NABP1, NABP2, NACA2, NADK2, NANS, NAP1L1, NAPB,
NARS2, NAT8, NBEA, NBL1, NBPF1, NBR1, NCAM2, NCAPG, NCCRP1, NCEH1, NCK1, NCKAP1, NCLN, NCOA1, NCOA2, NCOA3, NCOA4, NCOA7, NDC1, NDFIP1, NDRG1, NDRG4, NDUFA10, NDUFA11, NDUFA12,
NDUFA2, NDUFAB1, NDUFAF1, NDUFAF6, NDUFB1, NDUFB10, NDUFB5, NDUFB7, NDUFB9, NDUFC2-KCTD14, NDUFS3, NDUFS4, NDUFS6, NDUFV3, NECAB3, NECTIN2, NEIL3, NEK2, NEK3, NELFB, NEMP1, NEMP2, NETO2, NEURL2, NFASC,
NFATC2, NFATC3, NFE2L1, NFKBIA, NFKBIZ, NFU1, NFXL1, NFYA, NGRN, NHLRC1, NHLRC3, NIBAN2, NID1, NINJ1, NINJ2, NIPAL2, NIPSNAP3B, NISCH, NKAIN2, NKIRAS1, NKPD1, NLGN1, NLRX1, NME1, NME2,
NME3, NME6, NME7, NMNAT1, NMNAT3, NMRK2, NOB1, NOC3L, NOC4L, NOCT, NOD1, NOL11, NOL4L, NOL7, NOL8, NOP14, NOP16, NOP53, NOPCHAP1, NOSIP, NOTUM, NOVA1, NOXA1, NOXO1, NPAS2,
NPAT, NPDC1, NPHP4, NPW, NQO1, NR0B2, NR1D1, NR2C1, NR2C2, NR2F2, NR2F6, NR4A3, NRG4, NRK, NRP1, NSD2, NSMCE2, NSUN2, NSUN5, NSUN6, NT5C2, NT5DC2, NT5DC3, NTMT1, NTMT2,
NTNG1, NTNG2, NTRK1, NTRK3, NTS, NUBP2, NUDCD1, NUDT14, NUDT17, NUDT19, NUDT3, NUDT5, NUFIP1, NUFIP2, NUP205, NUP37, NUP43, NUP54, NUP58, NUP62CL, NUP85, NVL, NXNL2, NXPE3, NXPH4,
NYX, OAZ3, OBSL1, OCIAD2, ODF2, ODR4, OFCC1, OGFOD2, OGFRL1, OGT, OLAH, ONECUT1, OOSP3, OPA1, OPN3, OR10AD1, OR13J1, OR1N2, OR2T10, OR4E2, OR4S1, OR6B3, ORAI1, ORC2, ORC3,
ORC5, ORMDL1, ORMDL3, OSBPL11, OSBPL8, OSCP1, OSGEP, OSGIN1, OSGIN2, OSMR, OTOP2, OTUD7B, OTULIN, OVOL1, OVOL2, OXLD1, OXNAD1, P2RX1, P2RX7, P2RY12, P2RY2, P4HA3, PA2G4, PAAF1, PAAT,
PABIR1, PABPC1, PABPC1L, PABPC4L, PABPN1, PACS1, PACS2, PACSIN2, PAFAH2, PAK1IP1, PALB2, PALS1, PANK1, PANK2, PAOX, PAPSS2, PAQR5, PARD6B, PARK7, PARL, PARP1, PARP15, PARP2, PARP9, PARPBP,
PARVG, PATJ, PATZ1, PAWR, PAX9, PAXX, PBOV1, PBX4, PCBD2, PCBP1, PCBP2, PCBP4, PCCB, PCDH1, PCDH12, PCDHAC1, PCGF3, PCID2, PCK2, PCLAF, PCNA, PCNP, PCNX1, PCNX4, PCTP,
PCYT1A, PCYT2, PDAP1, PDCD11, PDCD2, PDCD6IP, PDE11A, PDE6D, PDE8A, PDILT, PDK4, PDLIM2, PDPK1, PDS5A, PDSS1, PDSS2, PDZK1, PEAK1, PEAK3, PEMT, PER2, PERCC1, PERP, PES1, PET117,
PEX13, PEX3, PEX39, PFDN2, PFDN4, PFKFB2, PFN1, PFN4, PGAM1, PGAP4, PGBD3, PGBD4, PGBD5, PHACTR2, PHC1, PHC3, PHF13, PHF3, PHF5A, PHGDH, PHIP, PHKA2, PHTF1, PHTF2, PI4KB,
PIAS1, PIAS3, PIERCE2, PIGB, PIGBOS1, PIGF, PIGL, PIGM, PIGY, PIGZ, PIK3R1, PIKFYVE, PIMREG, PIN4, PIP5K1A, PIR, PITPNM1, PITX1, PJA2, PJVK, PKHD1L1, PKNOX1, PKP2, PLA2G12A, PLA2G15,
PLA2G2A, PLA2G7, PLA2R1, PLAAT2, PLAG1, PLCB4, PLCG1, PLCH1, PLD4, PLD6, PLEKHA3, PLEKHA6, PLEKHA7, PLEKHD1, PLEKHF2, PLEKHM3, PLEKHS1, PLGRKT, PLIN1, PLIN2, PLIN3, PLIN5, PLK2, PLK3, PLPP1,
PLS1, PLXDC1, PMPCB, PMS2, PNISR, PNLIPRP1, PNO1, PNOC, PNPLA2, PNPLA3, PNPLA4, PNPLA7, PNPLA8, PNRC2, POC1B, POC1B-GALNT4, PODNL1, PODXL, POF1B, POGK, POLA1, POLD1, POLDIP3, POLE, POLE3,
POLG, POLH, POLR1A, POLR2B, POLR2D, POLR2E, POLR2L, POLR3B, POLR3C, POLR3E, POLR3F, POM121, POM121C, POM121L2, POMP, POP1, POP7, POPDC1, PORCN, POT1, POU2F1, POU2F3, POU4F2, POU5F1B, PPARD,
PPAT, PPEF1, PPFIA2, PPHLN1, PPIA, PPIC, PPID, PPIL3, PPIP5K2, PPM1D, PPM1E, PPM1H, PPM1L, PPME1, PPP1R12B, PPP1R13B, PPP1R2, PPP1R26, PPP1R36, PPP1R3C, PPP1R3G, PPP2CA, PPP2R1B, PPP2R5B, PPP2R5C,
PPP3CB, PPP4C, PPP4R3A, PPP5C, PPP6R1, PPP6R3, PRAC1, PRAC2, PRAG1, PRCC, PRCD, PRDM1, PRDM10, PRDM4, PRDM5, PRDX2, PRDX6, PRELID1, PRELID3A, PRELID3B, PREPL, PREX1, PRICKLE1, PRICKLE2, PRICKLE3,
PRICKLE4, PRIMPOL, PRKAB1, PRKAB2, PRKACA, PRKAG2, PRKAR1B, PRKAR2B, PRKCD, PRKCE, PRKCI, PRKCSH, PRKDC, PRKRIP1, PRM3, PRMT5, PRMT6, PRMT7, PRMT9, PROB1, PROCR, PROM2, PROP1, PROSER1, PRPF18,
PRPF38B, PRPF40A, PRPF6, PRPS1, PRR11, PRR12, PRR15L, PRR18, PRR25, PRR34, PRR35, PRRC1, PRRC2B, PRRG2, PRRT1B, PRSS22, PRSS23, PRSS35, PRUNE1, PRUNE2, PRXL2C, PSCA, PSD4, PSKH2, PSMA3,
PSMA5, PSMB1, PSMD1, PSMD12, PSMD3, PSMD4, PSMD5, PSMD9, PSME2, PSME3, PSMG2, PTAFR, PTAR1, PTBP3, PTCD3, PTDSS1, PTEN, PTER, PTGES2, PTGR2, PTK6, PTMA, PTMS, PTPDC1, PTPMT1,
PTPN13, PTPN18, PTPN22, PTPN4, PTPN6, PTPRE, PTPRF, PTPRH, PTPRJ, PTPRQ, PTPRZ1, PTRH2, PUF60, PURB, PUS1, PUS7L, PXMP2, PXMP4, PXN, PYM1, QNG1, QPCT, QSER1, QSOX1, QTRT2,
RAB11B, RAB11FIP2, RAB19, RAB1A, RAB21, RAB24, RAB27A, RAB29, RAB31, RAB32, RAB39B, RAB40C, RAB5A, RAB5IF, RABGEF1, RABGGTB, RABIF, RABL2A, RABL2B, RAD17, RAD51C, RAET1E, RAET1G, RAF1, RAG1,
RALBP1, RALYL, RAMAC, RANBP10, RANBP17, RAP1B, RAP2B, RAP2C, RAPGEF1, RAPGEF5, RAPSN, RARA, RARG, RARS2, RASAL1, RASD2, RASGEF1C, RASIP1, RASSF10, RAVER1, RBAK, RBAK-RBAKDN, RBBP5, RBBP6, RBBP7,
RBBP8NL, RBIS, RBKS, RBL1, RBL2, RBM15, RBM18, RBM25, RBM3, RBM33, RBM34, RBM39, RBM4, RBM45, RBM48, RBM4B, RBM6, RBMS1, RBMS3, RBP2, RBPJ, RC3H1, RCAN1, RCC1, RCL1,
RCOR1, RCSD1, RDH10, REEP4, REEP5, RELA, RELCH, REV1, REXO1, REXO4, RFESD, RFLNA, RFX1, RFX3, RFX6, RFXANK, RGL3, RGS10, RGS12, RGS18, RGS19, RGS5, RGS8, RHBDD1, RHBDD3,
RHBDF2, RHBDL1, RHEX, RHOBTB2, RHOBTB3, RHOD, RHOG, RHOH, RHPN2, RIC8B, RIDA, RIIAD1, RIMOC1, RIMS2, RIOK2, RIOX1, RIPK2, RIPK4, RIPOR2, RMC1, RMDN1, RMI1, RMND5B, RNASE1, RNASE11,
RNASE4, RNASEH1, RND3, RNF11, RNF115, RNF121, RNF128, RNF139, RNF141, RNF144B, RNF185, RNF19A, RNF2, RNF207, RNF208, RNF215, RNF222, RNF223, RNF224, RNF225, RNF34, RNF43, RNF6, RNFT1, RNFT2,
RNMT, RNPS1, RO60, ROBO3, RPAP1, RPAP2, RPF2, RPIA, RPL17, RPL17-C18orf32, RPL21, RPL24, RPL26, RPL28, RPL35A, RPL37, RPL39, RPL3L, RPL7, RPL7L1, RPLP0, RPLP1, RPN1, RPRD2, RPRM,
RPS11, RPS12, RPS14, RPS20, RPS23, RPS27A, RPS29, RPS3A, RPS6KB1, RPS7, RPSA, RRAD, RRAGA, RRAGC, RREB1, RRM2, RRP12, RRP15, RRP8, RSAD2, RSBN1, RSBN1L, RSPH14, RSRC2, RTBDN,
RTEL1, RTEL1-TNFRSF6B, RTF2, RTL6, RTN4IP1, RUVBL1, RUVBL2, RWDD1, RXRA, RXYLT1, RYK, S100A1, S100A10, S100A11, S100A12, S100B, SAAL1, SACM1L, SAG, SAMD15, SAMD4A, SAMD4B, SAMD8, SAMD9, SAMTOR,
SAP30, SAPCD2, SAR1B, SART3, SAT2, SAV1, SAXO1, SBK1, SCAMP1, SCAP, SCARB1, SCD, SCGB1D2, SCGB2B2, SCML1, SCML2, SCN10A, SCN4A, SCN9A, SCNM1, SCNN1G, SCUBE2, SDCBP2, SDF2, SDHAF1,
SDHAF2, SDHAF3, SDHC, SDHD, SDR16C5, SDR39U1, SDR42E1, SEC11C, SEC13, SEC14L2, SEC14L5, SEC16A, SEC16B, SEC22B, SEC24A, SEC24B, SEC24C, SEC61B, SEC63, SELE, SELENOF, SELENOP, SEMA3E, SENP5, SEPTIN10,
SEPTIN11, SERBP1, SERINC5, SERP1, SERPINA11, SERPINA3, SERPINB1, SERPINB9, SERPINE1, SERPINI1, SERTAD2, SESTD1, SETBP1, SETD2, SETDB1, SETMAR, SETX, SF3A2, SF3B3, SF3B5, SF3B6, SFMBT1, SFSWAP, SFT2D3, SFTPA1,
SGCE, SGK3, SGMS2, SGO1, SGPP1, SGPP2, SH2B3, SH2D3A, SH2D4A, SH2D4B, SH2D7, SH3BGR, SH3GLB2, SH3RF1, SH3TC1, SH3TC2, SHANK1, SHANK2, SHB, SHC1, SHC3, SHCBP1L, SHF, SHISA9, SHOC1,
SHOC2, SHPRH, SIK3, SIKE1, SIPA1L1, SIRAL2, SIRT1, SIRT4, SIVA1, SIX2, SKA2, SKA3, SKIDA1, SKIL, SKP1, SLA, SLAMF8, SLC10A3, SLC10A7, SLC11A1, SLC11A2, SLC12A1, SLC12A9, SLC13A1, SLC13A2,
SLC15A2, SLC15A4, SLC16A6, SLC17A5, SLC17A7, SLC17A9, SLC18B1, SLC19A2, SLC1A1, SLC1A3, SLC20A1, SLC22A15, SLC22A16, SLC24A1, SLC24A3, SLC25A10, SLC25A13, SLC25A15, SLC25A16, SLC25A19, SLC25A3, SLC25A30, SLC25A32, SLC25A34, SLC25A36,
SLC25A4, SLC25A42, SLC25A51, SLC25A6, SLC26A1, SLC26A5, SLC27A2, SLC27A4, SLC27A6, SLC29A1, SLC2A5, SLC30A4, SLC30A6, SLC31A1, SLC33A2, SLC35A2, SLC35A5, SLC35B1, SLC35B4, SLC35D4, SLC35F6, SLC35G1, SLC37A3, SLC38A11, SLC38A5,
SLC38A6, SLC39A13, SLC39A6, SLC3A2, SLC40A1, SLC41A2, SLC44A1, SLC45A4, SLC46A2, SLC48A1, SLC49A4, SLC4A1, SLC4A7, SLC50A1, SLC51B, SLC5A11, SLC5A5, SLC6A6, SLC75A1, SLC7A13, SLC7A6OS, SLC7A9, SLC9A2, SLC9A7, SLC9A8,
SLC9B1, SLC9B2, SLC9D1, SLCO2B1, SLF1, SLIRP, SLIT2, SLK, SLURP2, SLX4IP, SLX9, SMAD5, SMAP2, SMARCA4, SMARCAL1, SMARCD2, SMARCD3, SMC2, SMC5, SMCR8, SMG5, SMG7, SMIM12, SMIM15, SMIM24,
SMIM30, SMIM35, SMIM39, SMIM8, SMPD1, SMURF2, SNAI1, SNAI2, SNAP29, SNAPC3, SND1, SNED1, SNRK, SNRNP25, SNRNP70, SNRPA, SNRPA1, SNRPB2, SNRPC, SNRPD1, SNRPE, SNRPF, SNTN, SNU13, SNX1,
SNX13, SNX15, SNX17, SNX21, SNX27, SNX29, SNX3, SNX31, SNX33, SNX6, SOAT1, SOCS4, SORT1, SOS1, SOWAHD, SOX12, SOX2, SOX5, SP140L, SP2, SP4, SP7, SPACA1, SPACA6, SPAG17,
SPAG5, SPAG9, SPAM1, SPATA13, SPATA17, SPATA2, SPATA20, SPATA6, SPATC1, SPEF2, SPIC, SPICE1, SPIN1, SPIRE1, SPIRE2, SPMIP6, SPO11, SPON2, SPP1, SPR, SPRED1, SPRED3, SPRR1B, SPRY2, SPRY4,
SPRYD3, SPTAN1, SPTBN1, SPTBN4, SPTLC2, SPTSSB, SPTY2D1, SQLE, SRCAP, SRD5A1, SREBF2, SRGAP1, SRGAP3, SRI, SRP14, SRP9, SRPK2, SRPRA, SRPX, SRR, SRRM3, SRRM5, SRSF1, SRSF12, SRSF6,
SRXN1, SS18, SSH3, SSR2, SSTR2, SSTR5, ST13, ST3GAL1, ST3GAL5, ST6GALNAC1, ST7L, STAG1, STAM, STAM2, STAP2, STARD4, STARD5, STARD7, STAT2, STC2, STEAP3, STIMATE, STIMATE-MUSTN1, STK10, STMN3,
STMP1, STN1, STOM, STPG4, STRADA, STS, STT3B, STUB1, STX16, STX16-NPEPL1, STX17, STX18, STX2, STX8, STXBP1, STXBP2, STXBP4, STYXL1, SUCLA2, SUCLG1, SUCO, SUDS3, SUGCT, SULT2B1, SUMF1,
SUPT3H, SUPV3L1, SURF1, SYCE1L, SYCE3, SYDE2, SYF2, SYK, SYNGR2, SYNGR4, SYNJ2BP, SYNJ2BP-COX16, SYPL1, SYT7, SYT8, SYTL2, SYVN1, SZRD1, SZT2, TAC4, TACO1, TACR1, TAF11, TAF13, TAF1B,
TAF2, TAF9, TAL2, TANGO6, TANK, TAOK1, TAOK3, TARS1, TARS2, TAS2R1, TAS2R3, TASOR2, TAX1BP1, TAX1BP3, TBC1D2, TBC1D30, TBC1D4, TBC1D9, TBCA, TBCB, TBCD, TBCE, TBCK, TBKBP1, TBL1X,
TBP, TBR1, TBX2, TBX4, TCERG1L, TCF7L2, TCHHL1, TCIRG1, TCTN1, TDG, TDP1, TDRD3, TDRD7, TEAD1, TEC, TECPR1, TEDC1, TEKT3, TEKT5, TELO2, TEN1, TENT5B, TERT, TES, TESK1,
TESMIN, TEX14, TEX2, TEX22, TEX44, TEX55, TFAP2C, TFEC, TFF1, TFF2, TFF3, TFPI2, TGFA, TGFB3, TGFBRAP1, THADA, THAP1, THAP10, THAP3, THAP5, THEM4, THOC1, THOC2, THOC7, THRB,
THSD4, THSD8, TIAL1, TIAM2, TICAM1, TIGD3, TIGD5, TIMCC, TIMM29, TIMM8B, TIMM9, TIMMDC1, TIPARP, TIPRL, TJP2, TLCD1, TLR1, TLR2, TLR6, TM4SF19, TM4SF4, TM9SF1, TMA16, TMC6, TMC8,
TMED1, TMED10, TMEM108, TMEM117, TMEM126B, TMEM127, TMEM131, TMEM132B, TMEM140, TMEM14C, TMEM171, TMEM18, TMEM181, TMEM186, TMEM210, TMEM218, TMEM222, TMEM229A, TMEM229B, TMEM231, TMEM242, TMEM248, TMEM250, TMEM253, TMEM266,
TMEM33, TMEM38B, TMEM41A, TMEM43, TMEM44, TMEM45A, TMEM52B, TMEM62, TMEM65, TMEM68, TMEM79, TMEM80, TMEM82, TMEM87B, TMEM9B, TMIE, TMIGD3, TMOD3, TMPRSS11F, TMPRSS13, TMPRSS4, TMPRSS6, TMSB10, TMSB4X, TMT1B,
TMTC2, TMTC3, TNFAIP1, TNFRSF10A, TNFRSF18, TNFSF11, TNNI1, TNRC18, TNS3, TOB2, TOGARAM1, TOMM20L, TOMM5, TOP2B, TOP3A, TOR1AIP1, TPD52L2, TPGS2, TPH2, TPRA1, TPSG1, TPT1, TRAJ52, TRAK2, TRAM1,
TRANK1, TRAPPC10, TRAPPC4, TRAV36DV7, TRAV6, TRDJ1, TRDV1, TREH, TREML2, TRERF1, TRGJP, TRIAP1, TRIB1, TRIB3, TRIM14, TRIM25, TRIM32, TRIM37, TRIM41, TRIM44, TRIM45, TRIM52, TRIM56, TRIM6, TRIM6-TRIM34,
TRIM7, TRIML2, TRIOBP, TRIP4, TRIP6, TRMT2A, TRMT5, TRMT61B, TRPC1, TRPC4AP, TRPM7, TRPS1, TRPV3, TSEN15, TSEN54, TSKU, TSLIG2, TSN, TSNARE1, TSNAX, TSNAX-DISC1, TSPAN10, TSPAN19, TSPAN3, TSPAN9,
TST, TSTD2, TTC14, TTC21B, TTC23, TTC27, TTC3, TTC31, TTC32, TTC33, TTC39A, TTC39B, TTC39C, TTC4, TTC6, TTC8, TTF2, TTI1, TTLL4, TUBA1C, TUBB1, TUBD1, TULP2, TULP3, TUSC1,
TXLNB, TXLNG, TXN, TXNDC11, TXNDC2, TXNIP, TXNL1, TXNRD1, TYK2, TYMP, TYROBP, TYSND1, TYW5, TZMP1, U2AF2, UAP1, UBALD1, UBALD2, UBAP2, UBAP2L, UBC, UBE2I, UBE2J2, UBE2N, UBE2V2,
UBE3B, UBL7, UBQLN1, UBQLN4, UBR1, UBR2, UBTF, UBXN1, UBXN2A, UFM1, UFSP1, UGGT1, UGT1A6, UGT3A2, UHRF2, UIMC1, ULK2, ULK4, UMAD1, UNC13B, UNC13D, UNC5A, UNK, UNKL, UPF1,
UPF2, UPF3A, UPK1A, UPK3A, UPP1, UPP2, UPRT, UQCC1, UQCC6, UQCRB, URB1, URGCP-MRPS24, UROS, USH1G, USP10, USP12, USP15, USP3, USP32, USP37, USP38, USP39, USP4, USP43, USP48,
USP49, USP54, USP8, USP9X, USPL1, UTP23, UTP3, UTRN, VAMP2, VAMP3, VAMP8, VANGL1, VCF1, VCPKMT, VDAC2, VDR, VEZF1, VILL, VIM, VIPAS39, VIRMA, VMAC, VPREB1, VPS11, VPS13B,
VPS26B, VPS26C, VPS33A, VPS35L, VPS37C, VPS4A, VPS50, VPS72, VPS8, VRTN, VSIG2, VTA1, VTI1B, VWA1, VWA2, VWA3A, VWA3B, VWA5A, VWA8, VWF, WAS, WASF1, WASHC3, WASHC4, WASHC5,
WASL, WBP4, WDFY3, WDHD1, WDR11, WDR12, WDR17, WDR20, WDR27, WDR3, WDR31, WDR35, WDR37, WDR45B, WDR53, WDR59, WDR5B, WDR6, WDR89, WDR91, WEE1, WFDC12, WFDC13, WIF1, WNK4,
WNT1, WNT2B, WRAP73, WSB2, WWOX, WWP1, WWP2, XBP1, XKRX, XPA, XPNPEP3, XPO5, XPO6, XPOT, XPR1, XRCC4, XRRA1, XTBD1, YAE1, YAP1, YBEY, YBX2, YES1, YIPF2, YJU2B,
YLPM1, YPEL2, YWHAB, YWHAG, YWHAQ, YY1AP1, ZAR1L, ZBED11, ZBTB11, ZBTB2, ZBTB20, ZBTB35, ZBTB40, ZBTB41, ZBTB48, ZBTB6, ZBTB7B, ZC2HC1C, ZC3H12D, ZC3H18, ZC3H6, ZC3H7A, ZC3HC1, ZCCHC4, ZCCHC8,
ZCWPW1, ZCWPW2, ZDHHC20, ZDHHC21, ZDHHC4, ZDHHC9, ZER1, ZFAND4, ZFAND5, ZFAND6, ZFAT, ZFP1, ZFP2, ZFP30, ZFP36L2, ZFP90, ZFPM1, ZFR, ZFTRAF1, ZFYVE1, ZFYVE16, ZFYVE26, ZFYVE28, ZG16, ZG16B,
ZGRF1, ZHX1-C8orf76, ZHX2, ZIC1, ZIC2, ZKSCAN2, ZMYM5, ZMYND19, ZMYND8, ZNF10, ZNF12, ZNF141, ZNF142, ZNF148, ZNF165, ZNF174, ZNF2, ZNF20, ZNF205, ZNF212, ZNF217, ZNF221, ZNF226, ZNF24, ZNF250,
ZNF253, ZNF26, ZNF260, ZNF3, ZNF302, ZNF329, ZNF334, ZNF337, ZNF33B, ZNF345, ZNF366, ZNF383, ZNF391, ZNF398, ZNF414, ZNF425, ZNF433, ZNF438, ZNF44, ZNF441, ZNF444, ZNF45, ZNF487, ZNF488, ZNF490,
ZNF491, ZNF500, ZNF517, ZNF527, ZNF543, ZNF554, ZNF564, ZNF568, ZNF572, ZNF573, ZNF576, ZNF579, ZNF585B, ZNF592, ZNF609, ZNF621, ZNF638, ZNF639, ZNF653, ZNF669, ZNF670, ZNF674, ZNF679, ZNF687, ZNF689,
ZNF697, ZNF70, ZNF703, ZNF709, ZNF736, ZNF74, ZNF740, ZNF746, ZNF763, ZNF768, ZNF770, ZNF775, ZNF781, ZNF782, ZNF785, ZNF8, ZNF804B, ZNF821, ZNF823, ZNF839, ZNF843, ZNF853, ZNF860, ZNF878, ZNF879,
ZNHIT1, ZNRF1, ZRANB2, ZRANB3, ZRSR2, ZSCAN21, ZSCAN30, ZSWIM3, ZSWIM6, ZSWIM7
